hsa04270 Vascular smooth muscle contraction
Homo sapiens, miEAA, miRWalk Pathways mature

microRNAs (107):
hsa-let-7b-5p, hsa-let-7d-5p, hsa-miR-1-3p, hsa-miR-100-5p, hsa-miR-101-3p, hsa-miR-106b-5p, hsa-miR-10a-5p, hsa-miR-10b-5p, hsa-miR-122-5p, hsa-miR-1225-3p, hsa-miR-1226-3p, hsa-miR-124-3p, hsa-miR-125b-5p, hsa-miR-128-3p, hsa-miR-1296-5p, hsa-miR-1301-3p, hsa-miR-133a-3p, hsa-miR-138-5p, hsa-miR-142-3p, hsa-miR-146a-5p, hsa-miR-146b-5p, hsa-miR-148b-3p, hsa-miR-149-5p, hsa-miR-155-5p, hsa-miR-15a-5p,
hsa-miR-15b-5p, hsa-miR-17-3p, hsa-miR-17-5p, hsa-miR-181a-5p, hsa-miR-182-5p, hsa-miR-185-5p, hsa-miR-186-5p, hsa-miR-18a-3p, hsa-miR-18a-5p, hsa-miR-191-5p, hsa-miR-1910-5p, hsa-miR-192-5p, hsa-miR-193b-3p, hsa-miR-196b-5p, hsa-miR-197-3p, hsa-miR-199a-3p, hsa-miR-19b-3p, hsa-miR-200c-3p, hsa-miR-203a-3p, hsa-miR-205-5p, hsa-miR-21-5p, hsa-miR-211-5p, hsa-miR-215-5p, hsa-miR-22-3p, hsa-miR-221-3p,
hsa-miR-224-5p, hsa-miR-23b-3p, hsa-miR-24-2-5p, hsa-miR-26a-5p, hsa-miR-26b-5p, hsa-miR-27b-3p, hsa-miR-28-5p, hsa-miR-30a-5p, hsa-miR-30b-5p, hsa-miR-30c-5p, hsa-mir-31, hsa-miR-31-3p, hsa-miR-31-5p, hsa-miR-32-5p, hsa-miR-320a-3p, hsa-miR-320b, hsa-miR-320c, hsa-miR-324-3p, hsa-miR-324-5p, hsa-miR-331-3p, hsa-miR-335-5p, hsa-miR-338-3p, hsa-miR-33b-5p, hsa-miR-340-5p, hsa-miR-342-3p,
hsa-miR-34a-5p, hsa-miR-365a-3p, hsa-miR-375-3p, hsa-miR-378a-5p, hsa-miR-423-3p, hsa-miR-423-5p, hsa-miR-424-5p, hsa-miR-449c-5p, hsa-miR-483-5p, hsa-miR-484, hsa-miR-497-5p, hsa-miR-505-3p, hsa-miR-584-5p, hsa-miR-598-3p, hsa-miR-615-3p, hsa-miR-7-5p, hsa-miR-744-5p, hsa-miR-766-3p, hsa-miR-769-5p, hsa-miR-802, hsa-miR-877-3p, hsa-miR-877-5p, hsa-miR-9-5p, hsa-miR-92a-3p, hsa-miR-92b-3p,
hsa-miR-93-3p, hsa-miR-93-5p, hsa-miR-935, hsa-miR-940, hsa-miR-96-5p, hsa-miR-98-5p, hsa-miR-99a-5p
